# photoreceptor inner segment

Organism: Sus scrofa
Source: Gene Ontology annotations
Aspect: cellular component
Evidence codes: IBA biological aspect of ancestor; IEA electronic annotation; ISS sequence or structural similarity

The inner segment of a vertebrate photoreceptor containing mitochondria, ribosomes and membranes where opsin molecules are assembled and passed to be part of the outer segment discs.

Genes annotated directly (6):
- PIP4K2A (phosphatidylinositol-5-phosphate 4-kinase type 2 alpha): located in, ISS; IEA
- SLC2A1 (solute carrier family 2 member 1): located in, ISS; IEA
- GNAT2 (G protein subunit alpha transducin 2): is active in, IBA
- ARR3 (arrestin 3): located in, ISS; IEA
- IDH3G (isocitrate dehydrogenase (NAD(+)) 3 non-catalytic subunit gamma): located in, IEA; ISS
- GUK1 (guanylate kinase 1): located in, IEA; ISS

Genes annotated directly: located in, IEA (35):
- ADGRV1 (adhesion G protein-coupled receptor V1)
- AIPL1 (aryl hydrocarbon receptor interacting protein like 1)
- ATP1B2 (ATPase Na+/K+ transporting subunit beta 2)
- CEP250 (centrosomal protein 250)
- CERKL (ceramide kinase like)
- CFAP418 (cilia and flagella associated protein 418)
- CIB2 (calcium and integrin binding family member 2)
- CRB1 (crumbs cell polarity complex component 1)
- CROCC (ciliary rootlet coiled-coil, rootletin)
- DNM3 (dynamin 3)
- DRAM2 (DNA damage regulated autophagy modulator 2)
- ENO2 (enolase 2)
- EPB41L4A (erythrocyte membrane protein band 4.1 like 4A)
- EPB41L4B (erythrocyte membrane protein band 4.1 like 4B)
- EPB41L5 (erythrocyte membrane protein band 4.1 like 5)
- FAM161A (FAM161 centrosomal protein A)
- GNAT1 (G protein subunit alpha transducin 1)
- HKDC1 (hexokinase domain containing 1)
- IMPG1 (interphotoreceptor matrix proteoglycan 1)
- MAGI2 (membrane associated guanylate kinase, WW and PDZ domain containing 2)
- MYO7A (myosin VIIA)
- PDC (phosducin)
- PRPH2 (peripherin 2)
- PTPN3 (protein tyrosine phosphatase non-receptor type 3)
- PTPN4 (protein tyrosine phosphatase non-receptor type 4)
- RD3 (RD3 regulator of GUCY2D)
- RDH11 (retinol dehydrogenase 11)
- RDH12 (retinol dehydrogenase 12)
- RHO (rhodopsin)
- ROM1 (retinal outer segment membrane protein 1)
- RP1
- RS1 (retinoschisin 1)
- SNAP25 (synaptosome associated protein 25)
- USP45 (ubiquitin specific peptidase 45)
- WHRN (whirlin)

Genes annotated directly: is active in, IBA | located in, IEA (7):
- CCDC66 (coiled-coil domain containing 66)
- GUCA1A (guanylate cyclase activator 1A)
- GUCA1B (guanylate cyclase activator 1B)
- MYO3B (myosin IIIB)
- PCARE (photoreceptor cilium actin regulator)
- SAG (S-antigen visual arrestin)
- USH1G (USH1 protein network component sans)

Identifier: GO:0001917
Parent terms: is a cellular anatomical structure
Child terms with annotated genes: photoreceptor inner segment membrane (1)
